microRNA set: GO0045787 positive regulation of cell cycle
Species: Mus musculus
Database: miEAA, miRWalk GO mature

microRNAs (23):
mmu-miR-9-5p, mmu-miR-24-3p, mmu-miR-21a-5p, mmu-miR-206-3p, mmu-miR-10a-5p, mmu-miR-16-5p, mmu-miR-29b-3p, mmu-miR-340-5p, mmu-miR-153-3p, mmu-miR-7b-5p, mmu-miR-363-3p, mmu-miR-149-5p, mmu-miR-106b-5p, mmu-miR-541-5p, mmu-miR-221-3p, mmu-miR-137-3p, mmu-miR-362-5p, mmu-miR-758-3p, mmu-miR-17-5p, mmu-miR-30e-5p, mmu-let-7b-5p, mmu-miR-124-3p, mmu-miR-181a-5p
